P9.p
Caenorhabditis briggsae, WormBase anatomy annotations

descendent cell of P9, posterior

Identifier: WBbt:0006897
Parent terms: is a post-embryonic cell

Genes expressed here (1):
- Cbr-catp-1 (Protein CBR-CATP-1): WBPaper00029059
